Organism: Homo sapiens
Source: ChEA3 tissue library, muscle
Content: genes co-expressed with the factor in samples of this tissue

Co-expressed genes (300):
GRAMD2B, MAP1A, CSGALNACT2, ARNT2, CCNY, PEA15, CASS4, CH507-42P11.2, NDST1, PARVA, AZIN2, CDC42EP1, TAMALIN, FOLR1, CDK2AP1, WWTR1, CLIC4, PLEKHG5, SFXN3, SPATS2L, ZNF668, FADS3, BCAS1, SEPTIN11, MMP11,
HES6, RUNX1, PHETA2, CHD3, GPR153, MYMK, PNPLA3, TUBA1A, TUBB6, FCHSD2, ACVR1, AHRR, RP11-443P15.2, ECM1, LIMA1, ITGA4, TAS1R1, IFFO1, GAL3ST4, MAP3K7CL, SERINC2, STK38, MFAP5, ADAMTS14, MRAS,
S100A4, TGOLN2, CCDC54, CSDC2, ATOSB, SCN8A, KCNA10, IGSF23, RASSF4, ITGA6, CERKL, MYOF, RHOA, BACE2, MYO1C, SPARC, S100A16, PRMT2, FN1, LFNG, ADAMTS7, STYK1, VSIR, VASH2, MAMDC2,
SSH1, THSD1, NAGK, C1QL4, TBC1D2B, MICAL1, EXOG, NTM, KRT80, TRAM2, GDPD5, MRC2, ADAMTS2, FMNL1, RP11-1166P10.1, DCLK1, HSPA12A, ADGRA1, CEP170B, XG, ARHGEF2, NFE2L2, COL1A2, TNFRSF25, SRP68P3,
SNX18, HEYL, ABLIM3, CYTH3, VGLL3, PKD2, PRUNE2, ARL4D, TSHZ3, RGMB, F13A1, ANKRD13A, SULF1, TTC24, PACSIN1, VAMP1, CALHM5, ATP10A, PPP1R18, FRMD6, CD151, GLIS2, PRR5, C14orf132, IL6RP1,
AC108463.2, PHLDA3, ADAMTS7P3, CALHM2, CDC42EP2, PLIN3, SLC44A3, PKP1, LOXL1, TULP3, BMP1, C1orf216, GALNT10, GLT8D1, CEACAM16, ZMAT3, ARF6, FDPS, HHAT, DCTD, RNF24, PIPOX, SERPINA11, DYNC1LI2, OSBPL3,
MSC, PLEKHG7, TMEM43, UBE2Z, SEPTIN9, LTBP2, SHF, DAB2, AQP3, TOR1A, STX2, ADAM12, THY1, VAX2, JAM2, KIF5B, TUFT1, INF2, PALLD, CDH13, TMEM248, RHBDF1, FTSJ1, TBC1D10A, RAB15,
BCL2L2, SLC35B3, CD99, RBP5, ALDH1L2, SCAMP2, AIDA, COL10A1, STK10, SERPINB8, RAB11FIP5, MFSD2A, TPD52L2, DDX5, SYTL2, RIC8A, FYN, SLC39A13, SGMS2, RASA1, MAP3K7, APPL2, CYP1B1, USP17L1, TRAM1,
CHRD, ABHD4, NCBP2, DSTNP1, CDC25B, MYO1B, TTC7A, RP11-386I14.3, ITGA11, RP1-186E20.1, RNF182, MYL12B, RSPH1, AC093616.4, CLBA1, BOK, PXDC1, LAPTM4A, COL6A1, TRIM8, EHD2, ATP1B3, TRAF7, SEC24D, WARS1,
KCNH1, PLXNA1, KANK2, NUMBL, CSF1, CTIF, CORO7, LANCL2, GPR68, CDKN1A, CERCAM, KLF5, ADAMTS5, CLSTN2, RAB7B, DOK3, TCTA, HCG9P5, RP1-290F12.3, MOB1B, AFAP1, SRPX2, SH3KBP1, CD82, CARS1,
ADGRE5, CH507-9B2.2, MTHFD1L, CALD1, C11orf24, CCDC80, CH17-164J11.1, SMAD3, ABL1, AP3S1, MAN2B2, MTSS2, CPQ, TMX3, SEC31A, SEC63, TMEM50A, RTN4, GPC2, LGALS3, PPIAL4C, ADORA1, AC010878.3, PVR, FCHSD1,
YPEL5, PI4K2A, HPS1, NTF3, SPRR2G, CASP3, DYNC1I2, SH3GL1, TMEM54, DGKA, PML, VPS37B, COMT, STARD13, BET1L, CHST15, FAP, CYRIA, FAM90A11, FBLN7, ITGB5, CDK18, SERPINB12, MYH9, ATAT1

Transcription factor: VDR (vitamin D receptor)
